Mis6-Sim4 complex
Nakaseomyces glabratus CBS 138, Gene Ontology annotations

A protein complex that forms part of the inner kinetochore, which is involved in the loading of the centromeric histone h3 variant CENP-A onto centromeres and in centromere specific heterochromatin formation. The complex contains about 12 proteins, of which two are known as Mis6 and Sim4 in S. pombe and CENP-I and CENP-H in human.

Identifier: GO:0031511
Synonyms: Mis6-Mal2-Sim4 centromere complex; Sim4 complex
Parent terms: is a protein-containing complex; part of inner kinetochore
Aspect: cellular component
Evidence codes: IEA electronic annotation

Genes annotated directly (1):
- CAGL0B02673g: part of, IEA
